Organism: Homo sapiens
Source: Orphanet rare diseases and associated genes

Associated genes (1):
- COL7A1 (collagen type VII alpha 1 chain): disease-causing germline mutation(s) (loss of function)

Disease: Localized dystrophic epidermolysis bullosa, nails only
A form of localized dystrophic epidermolysis bullosa characterized by dystrophic nails in the absence of blistering. The nail deformity is often limited to toenails which can appear thickened and shortened, or may be absent. No other cutaneous or extracutaneous symptoms are observed.
Identifier: ORPHA:158676
Parent terms: is a Localized dystrophic epidermolysis bullosa
